Set: ELF5 human tf ARCHS4 coexpression
Species: Homo sapiens
Database: Enrichr library ARCHS4 TFs Coexp
Set type: genes whose expression correlates most with the named gene across public RNA-seq samples
Resource: http://amp.pharm.mssm.edu/archs4

Genes (299):
DEGS2 CREB3L4 RP11-296O14.1 GATA3 ROPN1 POFUT3 HYAL4 CPAMD8 PGBD5 GKAP1 RP11-718B12.1 ZNF778 NCCRP1 PLEKHH3 TMEM139 PIP TSC22D2 CRACR2B ZG16B FJX1 FRS2 CLDN1 EVPL KRT23 HEBP1
EPPK1 HOXC11 TRPS1 RP11-29H23.5 KCNK2 CANT1 LARGE2 ARRDC1 RPL21P50 PCDHB8 EFCAB3 C11orf52 WDR25 TMEM184A XG DDR1 CIMAP1C SHC4 DCST2 VPS37D MIEF2 ST13P2 ARHGAP40 RP4-682E18.1 RP11-350G24.2
FRA10AC1 CRIP2 LPIN3 TFAP2C RP11-756A22.7 EMP2 DLG5 ST14 RGL2 TDRD5 PPP1R13L NAA80 ERBB3 CYP4Z2P CDH12P1 ABHD14A-ACY1 EFNA4 RP11-5P22.1 AC006461.2 BPHL VDR UBE2V1P2 PTGER3 HDHD3 ZNF283
RP11-219I21.1 RP11-536C10.1 CLDN3 CRABP2 TMED4 SACK1F CLDN8 CDH12P3 RP11-111M22.2 TMPRSS13 SPINT1 COX17P1 PROM2 RPL7P19 SSPN RP11-157L10.1 CLDN4 LURAP1L HHIPL2 BNIPL TSPAN13 CLEC3A SACK1H ZMYM6 MGC2752
CYB561 NUDT19 RHOXF1P1 HINT1P1 RP11-275I14.2 DEDD SDC1 IQANK1 MRPL58 RP11-377K22.2 HFE RAB3D CTC-425K20.1 TGFB3 KRT19 ZNF576 EPN3 ATF1P1 SLC9A4 CDH1 SLC41A2 CCDC38 IL17RE PCDHA1 SCLY
TMEM132A TRIL CRB2 PTGES3P3 ABCA13 TRPV6 GPATCH2 AL590762.6 CASZ1 EHF GGT6 HCAR1 NECTIN4 SHANK2 NPDC1 ZNF552 EPHB3 WDR55 AC078899.3 GSE1 IL36R SLC22A23 HSP90AB2P SLC30A2 HID1
SSH3 C12orf76 SUMO2P17 LASP1NB PXMP4 HOXC10 PPP1R14C AC234582.1 RHPN1 LMO1 MACROD2 KLK8 ARHGEF37 TBC1D24 MYORG ARPIN GTF2IP7 JUP CDH12P4 HSPB1 CWF19L2 SOD3 QTRT2 ELF3 ROPN1B
ESRP2 KLRG2 SEMA3F GSDMB RDH10 RAB25 MPP7 RABL2B NAALADL2 GRHL2 AC105342.1 KCTD3 CCDC30 SAT1 SULT1E1 VTCN1 CFAP74 RNF144B GSTM3 CACNA1F RP5-1061H20.3 WWC3 SLC35G5 SYCP2 MGP
ABCA12 COASY PATJ CHIAP2 RP11-974F13 ACTG1P9 RP11-603B24.1 KIR3DX1 RSL24D1P6 ALDH3B2 RP5-882O7.1 RP11-398J16.1 MIEN1 AP000866.1 ZNF546 ZBTB42 TOR1AIP2 TFAP2A SPDEF RP11-79L9.2 VAV3 RP6-159A1.2 F2RL3 IRX5 KAZALD1
EFNA1 LRRC8E NDUFB1P1 MIA CPXM2 EPS8L1 GALNT6 TSPYL5 TMEM221 PRDM16 ETV3 GNMT IGSF9 CNOT12 TSGA13 CAB39L SLC9A2 ESRRAP2 MSRB2 KIAA0753 MYO5C MUC1 AC005086.1 ENTPD2 ABCC11
ABHD11 PRLR ZNF7 INHBB AC015977.5 ARMC12 SLC40A1 TM4SF1 ABCG4 NIFKP4 IFT38 EFHD1 SLC39A11 PTCHD1 MIX23 CTB-50L17.2 SPNS2 GRHL1 IFI6 C1orf56 PPP1R11 SNRPCP16 RP5-1097F14.1 RP1-52D1.1 SEPTIN10P1
PRSS27 ZNF812P SIDT1 RHOV RPS27P20 REEP5 AC005522.6 GASK1A BARX2 IL17RC VWA1 ASB18 AC009237.11 RP11-438P9.1 NF1P10 TFCP2L1 BMS1P11 C19orf81 SPDYE5 S100A11 RP11-545M17.2 CDC42BPG RP11-697N18.1 PGCKA1
